GOBP_DICARBOXYLIC_ACID_BIOSYNTHETIC_PROCESS
Homo sapiens, MSigDB 2026.2.Hs, GO biological process

dicarboxylic acid biosynthetic process

Exact source: GO:0043650

Members (15):
- GLUD2 (glutamate dehydrogenase 2)
- ASPA (aspartoacylase)
- GOT1L1 (glutamic-oxaloacetic transaminase 1 like 1)
- HAAO (3-hydroxyanthranilate 3,4-dioxygenase)
- MTHFD1 (methylenetetrahydrofolate dehydrogenase, cyclohydrolase and formyltetrahydrofolate synthetase 1)
- GLUD1 (glutamate dehydrogenase 1)
- ACMSD (aminocarboxymuconate semialdehyde decarboxylase)
- KYNU (kynureninase)
- KMO (kynurenine 3-monooxygenase)
- MTHFD1L (methylenetetrahydrofolate dehydrogenase (NADP+ dependent) 1 like)
- GLS (glutaminase)
- IDO1 (indoleamine 2,3-dioxygenase 1)
- GOT1 (glutamic-oxaloacetic transaminase 1)
- FOLH1B (folate hydrolase 1B (pseudogene))
- FOLH1 (folate hydrolase 1)
